# skin squamous cell carcinoma

Organism: Homo sapiens
Source: Alliance of Genome Resources disease annotations
Evidence codes: IAGP association of genotype and phenotype; IEA electronic annotation; IEP expression pattern

A skin carcinoma that has material basis in squamous cells.

Associated genes (4):
- CTCF (CCCTC-binding factor): implicated, IAGP PMID:27974201
- DDX5 (DEAD-box helicase 5): marker, IEP PMID:22548649
- FYN (FYN proto-oncogene, Src family tyrosine kinase): implicated via orthology, IEA based on Fyn (Mmu)
- KNSTRN (kinetochore localized astrin (SPAG5) binding protein): implicated, IAGP PMID:30972880; IAGP PMID:25194279

Further genes annotated to more specific terms (2):
- TGFBR1 (transforming growth factor beta receptor 1)
- NLRP1 (NLR family pyrin domain containing 1)

Identifier: DOID:3151
Synonyms: cutaneous squamous cell carcinoma; epidermoid skin carcinoma; spinous cell carcinoma; squamous cell carcinoma of skin
Parent terms: is a squamous cell carcinoma; is a skin carcinoma
Child terms with annotated genes: keratoacanthoma (2)
